GO term: limb morphogenesis
Species: Rattus norvegicus
Database: Gene Ontology annotations
Description: The process in which the anatomical structures of a limb are generated and organized. A limb is a paired appendage of a tetrapod used for locomotion or grasping.
Identifier: GO:0035108
Parent terms: is a appendage morphogenesis; part of limb development
Child terms with annotated genes: embryonic limb morphogenesis (148); post-embryonic limb morphogenesis (5); forelimb morphogenesis (46); hindlimb morphogenesis (46); limb joint morphogenesis (8); limb bud formation (9)
Aspect: biological process
Evidence codes: IEA electronic annotation; ISO sequence orthology

Genes annotated directly (5):
- Tbx3 (T-box transcription factor 3): acts upstream of or within, ISO | involved in, ISO
- Cibar1 (CBY1 interacting BAR domain containing 1): involved in, IEA; ISO
- Tbx4 (T-box transcription factor 4): acts upstream of or within, ISO | involved in, ISO
- Megf8 (multiple EGF-like-domains 8): involved in, IEA; ISO
- Gli3 (GLI family zinc finger 3): acts upstream of or within, ISO | involved in, ISO

Genes annotated directly: acts upstream of or within, ISO (21):
- Alx4 (ALX homeobox 4)
- Asph (aspartate-beta-hydroxylase)
- Bak1 (BCL2-antagonist/killer 1)
- Bax (BCL2 associated X, apoptosis regulator)
- Col2a1 (collagen type II alpha 1 chain)
- Evx2 (even-skipped homeobox 2)
- Fbn2 (fibrillin 2)
- Fgf10 (fibroblast growth factor 10)
- Fgf8 (fibroblast growth factor 8)
- Flvcr1 (FLVCR choline and heme transporter 1)
- Hoxd13 (homeo box D13)
- Idua (alpha-L-iduronidase)
- Ift140 (intraflagellar transport 140)
- Lmx1b (LIM homeobox transcription factor 1 beta)
- Lrp5 (LDL receptor related protein 5)
- Lrp6 (LDL receptor related protein 6)
- Pcnt (pericentrin)
- Pkdcc (protein kinase domain containing, cytoplasmic)
- Rpgrip1l (Rpgrip1-like)
- Sik3 (SIK family kinase 3)
- Wnt5a (Wnt family member 5A)

Genes annotated directly: involved in, ISO (8):
Npr2, Vps54, Prickle1, Pcsk5, Nfia, Ptch1, Iqce, Zic3

Further genes annotated to more specific terms (149):
- Acd (ACD, shelterin complex subunit and telomerase recruitment factor)
- Aff3 (ALF transcription elongation factor 3)
- Aldh1a2 (aldehyde dehydrogenase 1 family, member A2)
- Alx1 (ALX homeobox 1)
- Alx3 (ALX homeobox 3)
- Ark2c (arkadia (RNF111) C-terminal like ring finger ubiquitin ligase 2C)
- Atrx (ATRX, chromatin remodeler)
- B9d1 (B9 domain containing 1)
- Bcl2l11 (Bcl2-like 11)
- Bmp4 (bone morphogenetic protein 4)
- Bmp7 (bone morphogenetic protein 7)
- Bmpr1a (bone morphogenetic protein receptor type 1A)
- Bpnt2 (3'(2'), 5'-bisphosphate nucleotidase 2)
- C2cd3 (C2 domain containing 3 centriole elongation regulator)
- Cacna1c (calcium voltage-gated channel subunit alpha1 C)
- Chd7 (chromodomain helicase DNA binding protein 7)
- Chst11 (carbohydrate sulfotransferase 11)
- Cnpy4 (canopy FGF signaling regulator 4)
- Col3a1 (collagen type III alpha 1 chain)
- Col6a1 (collagen type VI alpha 1 chain)
- Cplane1 (ciliogenesis and planar polarity effector complex subunit 1)
- Crabp2 (cellular retinoic acid binding protein 2)
- Ctnnb1 (catenin beta 1)
- Cyp26b1 (cytochrome P450, family 26, subfamily b, polypeptide 1)
- Dicer1 (dicer 1 ribonuclease III)
- Dkk1 (dickkopf WNT signaling pathway inhibitor 1)
- Dlx5 (distal-less homeobox 5)
- Dlx6 (distal-less homeobox 6)
- Dync2h1 (dynein cytoplasmic 2 heavy chain 1)
- Ece1 (endothelin converting enzyme 1)
- En1 (engrailed homeobox 1)
- Enpp1 (ectonucleotide pyrophosphatase/phosphodiesterase 1)
- Errfi1 (ERBB receptor feedback inhibitor 1)
- Ext1 (exostosin glycosyltransferase 1)
- Fbxw4 (F-box and WD repeat domain containing 4)
- Fgf4 (fibroblast growth factor 4)
- Fgf9 (fibroblast growth factor 9)
- Fgfr1 (Fibroblast growth factor receptor 1)
- Fgfr2 (fibroblast growth factor receptor 2)
- Fmn1 (formin 1)
- Fras1 (Fraser extracellular matrix complex subunit 1)
- Frem2 (FRAS1 related extracellular matrix 2)
- Fuz (fuzzy planar cell polarity protein)
- Fzd6 (frizzled class receptor 6)
- Gas1 (growth arrest-specific 1)
- Gdf5 (growth differentiation factor 5)
- Gja1 (gap junction protein, alpha 1)
- Gja5 (gap junction protein, alpha 5)
- Gli2 (GLI family zinc finger 2)
- Gna12 (G protein subunit alpha 12)
- Gnaq (G protein subunit alpha q)
- Gnas (GNAS complex locus)
- Gpc3 (glypican 3)
- Grem1 (gremlin 1, DAN family BMP antagonist)
- Grhl2 (grainyhead-like transcription factor 2)
- Hand2 (heart and neural crest derivatives expressed 2)
- Hdac1 (histone deacetylase 1)
- Hdac2 (histone deacetylase 2)
- Hnf1a (HNF1 homeobox A)
- Hoxa10 (homeobox A10)
- Hoxa11 (homeobox A11)
- Hoxa13 (homeo box A13)
- Hoxa9 (homeobox A9)
- Hoxc10 (homeo box C10)
- Hoxc11 (homeobox C11)
- Hoxd10 (homeo box D10)
- Hoxd11 (homeobox D11)
- Hoxd12 (homeo box D12)
- Hoxd9 (homeo box D9)
- Ift122 (intraflagellar transport 122)
- Ift52 (intraflagellar transport 52)
- Ift54 (intraflagellar transport 54)
- Ift88 (intraflagellar transport 88)
- Ihh (Indian hedgehog signaling molecule)
- Intu (inturned planar cell polarity protein)
- Jag2 (jagged canonical Notch ligand 2)
- Large1 (LARGE xylosyl- and glucuronyltransferase 1)
- Lef1 (lymphoid enhancer binding factor 1)
- Lmbr1 (limb development membrane protein 1)
- Lnpk (lunapark, ER junction formation factor)
- Lrp4 (LDL receptor related protein 4)
- Map3k20 (mitogen-activated protein kinase kinase kinase 20)
- Mbnl1 (muscleblind-like splicing regulator 1)
- Mecom (MDS1 and EVI1 complex locus)
- Med1 (mediator complex subunit 1)
- Mir23a (microRNA 23a)
- Mks1 (MKS transition zone complex subunit 1)
- Mmp13 (matrix metallopeptidase 13)
- Mosmo (modulator of smoothened)
- Msx1 (msh homeobox 1)
- Msx2 (msh homeobox 2)
- Mustn1 (musculoskeletal, embryonic nuclear protein 1)
- Mycn (MYCN proto-oncogene, bHLH transcription factor)
- Nipbl (NIPBL, cohesin loading factor)
- Nog (noggin)
- Notch1 (notch receptor 1)
- Notch2 (notch receptor 2)
- Osr1 (odd-skipped related transcription factor 1)
- Osr2 (odd-skipped related transcription factor 2)
- Pbx1 (PBX homeobox 1)
- Pbx2 (PBX homeobox 2)
- Pitx1 (paired-like homeodomain 1)
- Pitx2 (paired-like homeodomain 2)
- Plxna2 (plexin A2)
- Prrx1 (paired related homeobox 1)
- Prrx2 (paired related homeobox 2)
- Psen1 (presenilin 1)
- Psen2 (presenilin 2)
- Rab23 (RAB23, member RAS oncogene family)
- Rarb (retinoic acid receptor, beta)
- Rarg (retinoic acid receptor, gamma)
- Rdh10 (retinol dehydrogenase 10)
- Reck (reversion-inducing-cysteine-rich protein with kazal motifs)
- Ror2 (receptor tyrosine kinase-like orphan receptor 2)
- Rspo2 (R-spondin 2)
- Runx2 (RUNX family transcription factor 2)
- Sall1 (spalt-like transcription factor 1)
- Sall3 (spalt-like transcription factor 3)
- Sall4 (spalt-like transcription factor 4)
- Sema3c (semaphorin 3C)
- Sfrp2 (secreted frizzled-related protein 2)
- Shh (sonic hedgehog signaling molecule)
- Shox2 (SHOX homeobox 2)
- Ski (Ski proto-oncogene)
- Smad4 (SMAD family member 4)
- Smarca4 (SWI/SNF related BAF chromatin remodeling complex subunit ATPase 4)
- Sox9 (SRY-box transcription factor 9)
- Sp8 (Sp8 transcription factor)
- Sp9 (Sp9 transcription factor)
- Sulf1 (sulfatase 1)
- Tbc1d32 (TBC1 domain family, member 32)
- Tbx2 (T-box transcription factor 2)
- Tbx5 (T-box transcription factor 5)
- Tfap2a (transcription factor AP-2 alpha)
- Tfap2b (transcription factor AP-2 beta)
- Tgfb2 (transforming growth factor, beta 2)
- Tmem107 (transmembrane protein 107)
- Tmem231 (transmembrane protein 231)
- Tp63 (tumor protein p63)
- Ttbk2 (tau tubulin kinase 2)
- Tulp3 (TUB like protein 3)
- Twist1 (twist family bHLH transcription factor 1)
- Wdpcp (WD repeat containing planar cell polarity effector)
- Wdr19 (WD repeat domain 19)
- Wnt3 (Wnt family member 3)
- Wnt7a (Wnt family member 7A)
- Wnt9a (Wnt family member 9A)
- Zbtb16 (zinc finger and BTB domain containing 16)
- Zfp219 (zinc finger protein 219)
